ACUTE MYELOID LEUKEMIA CELL
Homo sapiens, Enrichr library TISSUES Curated 2025

Set type: genes or proteins expressed in a tissue or cell type
Resource: https://tissues.jensenlab.org/Search

Genes (37):
- PLPPR3 (phospholipid phosphatase related 3)
- CD33 (CD33 molecule)
- SSU72 (SSU72 homolog, RNA polymerase II CTD phosphatase)
- HTATSF1 (HIV-1 Tat specific factor 1)
- ZNF706 (zinc finger protein 706)
- CHMP5 (charged multivesicular body protein 5)
- TGIF2-RAB5IF (TGIF2-RAB5IF readthrough)
- OS9 (OS9 endoplasmic reticulum lectin)
- VASP (vasodilator stimulated phosphoprotein)
- MPC1 (mitochondrial pyruvate carrier 1)
- CKS1B (CDC28 protein kinase regulatory subunit 1B)
- HMGN3 (high mobility group nucleosomal binding domain 3)
- RAB5IF (RAB5 interacting factor)
- IER2 (immediate early response 2)
- TMCO1 (transmembrane and coiled-coil domains 1)
- ACOT13 (acyl-CoA thioesterase 13)
- PTPMT1 (protein tyrosine phosphatase mitochondrial 1)
- LYAR (Ly1 antibody reactive)
- NDUFA2 (NADH:ubiquinone oxidoreductase subunit A2)
- SCARB1 (scavenger receptor class B member 1)
- GON7 (GON7 subunit of KEOPS complex)
- LY6E (lymphocyte antigen 6 family member E)
- MLST8 (MTOR associated protein MLST8)
- PPAN-P2RY11 (PPAN-P2RY11 readthrough)
- DYRK1A (dual specificity tyrosine phosphorylation regulated kinase 1A)
- MYC (MYC proto-oncogene, bHLH transcription factor)
- DESI2 (desumoylating isopeptidase 2)
- MRPL16 (mitochondrial ribosomal protein L16)
- BCAP31 (B cell receptor associated protein 31)
- PHACTR3 (phosphatase and actin regulator 3)
- LGALS1 (galectin 1)
- EGLN1 (egl-9 family hypoxia inducible factor 1)
- CCDC85B (coiled-coil domain containing 85B)
- MLXIPL (MLX interacting protein like)
- POMP (proteasome maturation protein)
- CACYBP (calcyclin binding protein)
- TRPM2 (transient receptor potential cation channel subfamily M member 2)
